Disease: distal myopathy Tateyama type
Species: Homo sapiens
Database: Alliance of Genome Resources disease annotations
Description: A distal myopathy that has material basis in heterozygous mutation in the caveolin-3 gene (CAV3) on chromosome 3p25.
Identifier: DOID:0111191
Synonyms: distal muscular dystrophy Tateyama type; MPDT
Parent terms: is a autosomal dominant disease; is a distal myopathy; is a congenital structural myopathy
Evidence codes: IAGP association of genotype and phenotype

Associated genes (1):
- CAV3 (caveolin 3): implicated, IAGP
